Phenotype: abnormal stomach smooth muscle outer longitudinal layer morphology
Species: Mus musculus
Database: Mouse Genome Informatics, Mammalian Phenotype annotations of single-gene genotypes
Description: any structural anomaly of the most superficial layer of the muscularis; it has two sections, a longitudinal layer that is common with the esophagus and ends in the corpus, and a longitudinal layer that originates in the corpus and spreads into the duodenum
Identifier: MP:0010805
Parent terms: is a abnormal stomach muscularis externa morphology

Genes whose perturbation gives this phenotype (1):
- Gata3 (GATA binding protein 3): Gata3<tm1Gsv>/Gata3<tm1Gsv> PMID:24120474
